Transcription factor: ATF6B (activating transcription factor 6 beta)
Species: Homo sapiens
Database: ChEA3 tissue library, prostate
Content: genes co-expressed with the factor in samples of this tissue

Co-expressed genes (300):
NUCB1, DTX3, PILRB, TMUB2, SYMPK, FCGRT, ZBTB4, ZMIZ2, FHIP2B, ARHGEF1, FAM193B, DMPK, PLXNB1, PLXNA3, LENG8, SEMA4C, TMEM94, PRKD2, SH2B1, GIGYF1, CYTH2, NFATC4, NME4, BCAM, PBX2,
NISCH, SLC35H1, PHF1, COL18A1, CALCOCO1, DMWD, NECTIN2, TAF1C, SORBS3, GABBR1, WNK4, OBSL1, KANK2, TEAD3, HDAC7, OSBPL7, KMT2B, TYK2, COL4A2, FOXP4, INPPL1, STAT6, GSN, FCHSD1, HLA-C,
ADGRA2, MAN2C1, CTDSP1, LZTS2, SNRNP70, SLC12A4, SYNPO, EPHB6, FBLN1, PCED1A, PABPN1, CLPTM1, DOCK6, TJAP1, AP5Z1, NR2F1, PTOV1, ARFGAP1, HDAC5, RGL2, PACS1, RXRB, TAPBP, IGFBP4, UBA7,
TNS2, LIMS2, SLC12A9, CST3, PCDHGC3, ARHGEF17, PIP5K1C, SGSM2, CHKB, CD74, SHFL, MBD6, PDLIM7, MAPK8IP3, MAU2, PPT2, TNRC18, BGN, PTK7, TUBGCP6, FLNA, ATG16L2, ENG, SIX5, SIN3B,
C1R, LAMB2, VAMP2, SOD3, MGAT1, STAT2, ARFGAP2, MYO9B, GNPTG, ARHGAP1, PPP1R12C, TIMP2, TNS3, CENPT, LRP10, ENTPD6, IRF9, EGFL8, VPS28, PDGFRB, RASD2, JPH2, ZC3H7B, HGSNAT, SPEG,
NRBP2, SMG9, STRN4, XYLT2, TPM2, IGFBP5, RHBDF1, CLCN7, TTYH3, SERPING1, MEGF8, SLC23A2, NAGK, ATG4B, ACTA2, TSPOAP1, SYNGR1, WHRN, NXF1, ACTG2, BTN3A1, PNMA8B, DLGAP4, GAS6, HSF4,
UNK, NLGN2, POFUT2, ZSCAN18, TBC1D17, TCIRG1, LTBP4, MOGS, HEXD, NEIL1, TEPSIN, ANGPTL2, SRF, MCAM, BMP1, CYBC1, CBX7, STX16, EML3, LCAT, TRPM4, PACS2, PRELP, PPP2R3B, ENGASE,
STAG3L3, CASKIN2, HLA-A, BBS1, CDK10, MYO15B, TNFSF12, SLC39A13, PPP1R37, CUX1, RTEL1-TNFRSF6B, TAGLN, CDK5RAP3, UCKL1, TMEM63A, LAMA5, MLLT6, MATN2, FURIN, CPSF1, EBF4, GGT5, CNN1, PPP6R2, TMC4,
CYB5R3, PML, MXRA7, TRAPPC12, LRP1, PNKP, ZMYM3, COL7A1, ADCY6, TLE2, ZSWIM8, NSUN5P1, ISLR, SOX13, MAP1LC3A, AP1G2, CUEDC1, PALM, ABCC10, EMILIN1, SEC31B, MRC2, HLA-DPB1, NBEAL2, TCF25,
HLA-B, TEAD2, SMO, NCOR2, COL5A1, ADD1, ZNF444, DDAH2, FBLN5, EXOC7, MOB2, RARA, MICALL2, SELENOW, GAA, LGALS3BP, CSAD, CYTH1, FBRS, CAPN5, SGSH, ZNF76, C1S, ABR, ZNF395,
LIMD2, TP53I11, MMP2, CTDSP2, ARAP3, MFAP4, CCDC92, PLXNB2, FBXW4, PPP1R1B, USP20, NOTCH3, EYA2, JAK3, PLIN4, LRRC14, HLA-DPA1, YJU2B, ASXL1, CUL9, BICRA, ADCY5, CIC, DHX34, COL1A1,
NXPH3, EXD3, TTLL3, KCNN4, ELN, TIMP1, AEBP1, FLYWCH1, GAK, SETD1B, AQP1, LZTR1, TCF7L1, MZF1, COL4A1, C1QTNF1, ERCC1, ARHGAP27, PIGQ, TGFB1I1, NYNRIN, CTIF, TIMP3, RING1, SRC
